MPS IIIB - Sanfilippo syndrome B
Homo sapiens, Harmonizome dataset Reactome Pathways 2014

Set type: pathway

Genes (121):
B4GALT5, OMD, HS6ST1, STAB2, CHST15, SDC1, B3GALT6, CHST1, GUSB, HS3ST2, HYAL1, HSPG2, B3GNT1, ST3GAL3, B4GALT2, BGN, ARSB, HEXA, NAGLU, ST3GAL1, CSGALNACT1, HS2ST1, SLC26A1, HAS2, GPC5,
EXT1, DCN, HS6ST3, AGRN, CHPF, ACAN, CHST13, CHST7, CHST11, HS6ST2, IDS, CHST2, HS3ST6, CD44, HS3ST4, CSPG5, DSEL, CHST5, HPSE2, CHP1, SDC4, CHST14, PAPSS1, GXYLT2, SLC35B3,
SDC2, DSE, ABCC5, HYAL3, CHPF2, NCAN, GPC4, SGSH, GLB1L, B4GALT1, PAPSS2, CHSY3, B3GNT3, NDST1, SLC9A1, SLC26A2, CHST3, CHSY1, HS3ST3B1, GPC6, B3GNT7, GPC2, KERA, B4GALT7, CHST12,
ST3GAL6, LYVE1, PRELP, B3GAT3, HS3ST3A1, GPC3, CSPG4, B4GALT6, SLC35D2, VCAN, GXYLT1, HS3ST1, ST3GAL4, SLC35B2, GLB1, B3GNT2, NDST4, HS3ST5, NDST3, NDST2, HYAL2, GLCE, UST, IDUA, GPC1,
CHST6, OGN, HAS1, CSGALNACT2, LUM, B4GALT4, BCAN, B4GALT3, HPSE, ST3GAL2, HEXB, B3GAT2, EXT2, GNS, HMMR, FMOD, HAS3, B3GAT1, B3GNT4, SDC3, CHST9
